# mmu-miR-126-3p

Organism: Mus musculus
Source: RegNetwork

Targets (61):
Vcam1 Zfp219 Vegfa Slc20a2 Adam9 Rnf145 Dip2c Golph3 Cog8 Kctd4 Med12l Cdkn2aip Pex5 Spred1 Irs1 Sema4d Dock5 Gna13 Hoxa9 Tln2 Ltb Rfc1 Dnm3 Efhd2 Opcml
Crk Impa2 Slc25a19 Runx1 Tyrp1 R3hcc1l Slc16a1 Kcnk1 Igf2bp3 Sgpp1 Tal1 Fbxo33 Rgs3 Slc15a2 E2f7 Tmprss11b Heatr1 Parp11 Cachd1 Tom1 Itga6 Slc37a3 Ptpn9 Jade2 Rps12
Plekhm3 Arap2 Spi1 Camsap1 Ss18l1 Plk2 Pik3r2 Slc7a5 Slc8a1 Tmem115 Sema6d
